glycolate catabolic process
Rattus norvegicus, Gene Ontology annotations

The chemical reactions and pathways resulting in the breakdown of glycolate, the anion of hydroxyethanoic acid (glycolic acid).

Identifier: GO:0046296
Synonyms: glycolate breakdown; glycolate catabolism; glycolate degradation
Parent terms: is a glycolate metabolic process; is a primary alcohol catabolic process; is a monocarboxylic acid catabolic process
Aspect: biological process
Evidence codes: IEA electronic annotation; ISO sequence orthology

Genes annotated directly (1):
- Hao1 (hydroxyacid oxidase 1): involved in, IEA; ISO
